# intellectual developmental disorder, autosomal dominant 6, with or without seizures

Organism: Homo sapiens
Source: GenCC gene-disease validity submissions

Genes (1):
- GRIN2B (glutamate ionotropic receptor NMDA type subunit 2B): strong (autosomal dominant, Labcorp Genetics (formerly Invitae)) PMID:20890276 PMID:24272827; definitive (autosomal dominant, G2P) PMID:20890276 PMID:23033978; supportive (autosomal dominant, Orphanet) PMID:29851452

Identifier: MONDO:0013509
